# Motor Cortex-cluster-OPALIN+ LDLRAP1+ Layer 5-6 Oligodendrocyte

Organism: Homo sapiens
Source: Enrichr library Azimuth 2023
Set type: marker genes of a cell type
Resource: https://azimuth.hubmapconsortium.org/

Genes (9):
ANK3, ENPP2, FRMD4B, LDLRAP1, NLGN1, OPALIN, PLXDC2, RNF220, ST18
